# ZFAND4

Organism: Homo sapiens
Source: miEAA, miRTarBase mature

microRNAs (90):
hsa-miR-6840-3p, hsa-miR-4257, hsa-let-7g-5p, hsa-miR-3689b-3p, hsa-miR-887-5p, hsa-miR-4728-5p, hsa-miR-30c-1-3p, hsa-miR-4500, hsa-miR-7-5p, hsa-miR-541-3p, hsa-let-7d-5p, hsa-miR-4761-5p, hsa-miR-6500-3p, hsa-miR-5591-5p, hsa-let-7c-5p, hsa-miR-650, hsa-miR-6086, hsa-miR-3163, hsa-miR-3689c, hsa-miR-6090, hsa-miR-4635, hsa-miR-3913-5p, hsa-miR-149-3p, hsa-miR-30b-3p, hsa-miR-3612,
hsa-miR-548ax, hsa-miR-4487, hsa-miR-6827-5p, hsa-miR-548n, hsa-miR-562, hsa-miR-98-5p, hsa-miR-1273h-5p, hsa-miR-6883-5p, hsa-miR-483-5p, hsa-miR-558, hsa-miR-7106-5p, hsa-miR-1537-5p, hsa-miR-455-3p, hsa-miR-6788-5p, hsa-miR-3614-5p, hsa-let-7a-5p, hsa-let-7i-5p, hsa-miR-6785-5p, hsa-miR-4458, hsa-miR-377-5p, hsa-miR-7977, hsa-miR-4717-3p, hsa-miR-4738-5p, hsa-let-7e-5p, hsa-miR-6726-5p,
hsa-miR-4329, hsa-miR-2467-3p, hsa-miR-920, hsa-miR-6779-5p, hsa-miR-30c-2-3p, hsa-miR-6831-5p, hsa-miR-182-5p, hsa-miR-6721-5p, hsa-miR-654-5p, hsa-miR-3689a-3p, hsa-miR-6513-5p, hsa-miR-5585-5p, hsa-miR-4451, hsa-let-7f-5p, hsa-miR-1827, hsa-miR-450a-1-3p, hsa-miR-6511a-5p, hsa-miR-197-3p, hsa-miR-4324, hsa-miR-6516-5p, hsa-miR-340-5p, hsa-miR-4300, hsa-miR-4538, hsa-miR-573, hsa-miR-34b-3p,
hsa-miR-1910-3p, hsa-miR-3616-5p, hsa-miR-4453, hsa-miR-6780a-5p, hsa-miR-3160-3p, hsa-miR-3927-3p, hsa-miR-3122, hsa-miR-6807-5p, hsa-miR-6499-3p, hsa-miR-6799-5p, hsa-miR-383-3p, hsa-let-7b-5p, hsa-miR-4293, hsa-miR-665, hsa-miR-548ao-5p
